# acetyl-CoA transmembrane transport

Organism: Homo sapiens
Source: Gene Ontology annotations
Aspect: biological process
Evidence codes: IBA biological aspect of ancestor; IDA direct assay; IEA electronic annotation

The process in which acetyl-CoA is transported across a membrane. Acetyl-CoA is a derivative of coenzyme A in which the sulfhydryl group is acetylated; it is a metabolite derived from several pathways (e.g. glycolysis, fatty acid oxidation, amino-acid catabolism) and is further metabolized by the tricarboxylic acid cycle. It is a key intermediate in lipid and terpenoid biosynthesis.

Genes annotated directly (1):
- SLC33A1 (solute carrier family 33 member 1): involved in, IDA (occurs in endoplasmic reticulum membrane) PMID:20826464; IDA (occurs in endoplasmic reticulum membrane) PMID:24828632; IEA; IBA

Identifier: GO:0035348
Synonyms: acetyl-CoA membrane transport
Parent terms: is a acetyl-CoA transport; is a purine-containing compound transmembrane transport
